Organism: Mus musculus
Source: miEAA, GO Annotations mature

microRNAs (1):
mmu-miR-1a-3p

microRNA set: negative regulation of neurogenesis (GO:0050768)
